# ARHGEF6

Organism: Homo sapiens
Source: miEAA, NPInter mature

microRNAs (35):
hsa-miR-101-3p, hsa-miR-1231, hsa-miR-124-3p, hsa-miR-1246, hsa-miR-1278, hsa-miR-142-3p, hsa-miR-16-1-3p, hsa-miR-1910-5p, hsa-miR-2110, hsa-miR-27a-3p, hsa-miR-27b-3p, hsa-miR-3133, hsa-miR-3184-5p, hsa-miR-329-3p, hsa-miR-330-3p, hsa-miR-34a-3p, hsa-miR-362-3p, hsa-miR-423-3p, hsa-miR-4314, hsa-miR-449b-3p, hsa-miR-548a-5p, hsa-miR-548b-3p, hsa-miR-548c-3p, hsa-miR-548d-3p, hsa-miR-548h-5p,
hsa-miR-548i, hsa-miR-548j-5p, hsa-miR-548k, hsa-miR-548n, hsa-miR-548w, hsa-miR-559, hsa-miR-582-3p, hsa-miR-802, hsa-miR-877-3p, hsa-miR-891b
